Gene list: Herpes simplex encephalitis
Species: Homo sapiens
Database: Enrichr library Rare Diseases AutoRIF Gene Lists
Set type: genes associated with a disease
Resource: https://amp.pharm.mssm.edu/geneshot/

Genes (137):
- AGA (aspartylglucosaminidase)
- ANG (angiogenin)
- APOE (apolipoprotein E)
- AQP4 (aquaporin 4)
- ARC (activity regulated cytoskeleton associated protein)
- ASL (argininosuccinate lyase)
- BAD (BCL2 associated agonist of cell death)
- BCR (BCR activator of RhoGEF and GTPase)
- BDNF (brain derived neurotrophic factor)
- BECN1 (beclin 1)
- BOLL (boule RNA binding protein)
- C2 (complement C2)
- C3 (complement C3)
- C4A (complement C4A (Chido/Rodgers blood group))
- C4B (complement C4B (Chido/Rodgers blood group))
- C5 (complement C5)
- CA2 (carbonic anhydrase 2)
- CA3 (carbonic anhydrase 3)
- CASP3 (caspase 3)
- CASP8 (caspase 8)
- CCL19 (C-C motif chemokine ligand 19)
- CCL2 (C-C motif chemokine ligand 2)
- CCL3 (C-C motif chemokine ligand 3)
- CCL4 (C-C motif chemokine ligand 4)
- CCL5 (C-C motif chemokine ligand 5)
- CCR1 (C-C motif chemokine receptor 1)
- CCR2 (C-C motif chemokine receptor 2)
- CCR5 (C-C motif chemokine receptor 5)
- CCS (copper chaperone for superoxide dismutase)
- CD14 (CD14 molecule)
- CD19 (CD19 molecule)
- CD4 (CD4 molecule)
- CD46 (CD46 molecule)
- CGA (glycoprotein hormones, alpha polypeptide)
- CGAS (cyclic GMP-AMP synthase)
- CNTNAP2 (contactin associated protein 2)
- CPE (carboxypeptidase E)
- CRP (C-reactive protein)
- CX3CR1 (C-X3-C motif chemokine receptor 1)
- CXCL1 (C-X-C motif chemokine ligand 1)
- CXCL10 (C-X-C motif chemokine ligand 10)
- CXCL11 (C-X-C motif chemokine ligand 11)
- CXCL13 (C-X-C motif chemokine ligand 13)
- CXCL9 (C-X-C motif chemokine ligand 9)
- CXCR3 (C-X-C motif chemokine receptor 3)
- ECD (ecdysoneless cell cycle regulator)
- EGR1 (early growth response 1)
- ERBB2 (erb-b2 receptor tyrosine kinase 2)
- F2 (coagulation factor II, thrombin)
- F3 (coagulation factor III, tissue factor)
- FAS (Fas cell surface death receptor)
- GALE (UDP-galactose-4-epimerase)
- GAN (gigaxonin)
- GDNF (glial cell derived neurotrophic factor)
- GFAP (glial fibrillary acidic protein)
- GLA (galactosidase alpha)
- HLA-A (major histocompatibility complex, class I, A)
- HLA-B (major histocompatibility complex, class I, B)
- HLA-DRB1 (major histocompatibility complex, class II, DR beta 1)
- HMOX1 (heme oxygenase 1)
- HP (haptoglobin)
- ICAM1 (intercellular adhesion molecule 1)
- ICAM5 (intercellular adhesion molecule 5)
- IFNGR1 (interferon gamma receptor 1)
- IFNGR2 (interferon gamma receptor 2)
- IGLON5 (IgLON family member 5)
- IKBKB (inhibitor of nuclear factor kappa B kinase subunit beta)
- IKBKG (inhibitor of nuclear factor kappa B kinase regulatory subunit gamma)
- IL10 (interleukin 10)
- IL12B (interleukin 12B)
- IL12RB1 (interleukin 12 receptor subunit beta 1)
- IL4 (interleukin 4)
- IL6 (interleukin 6)
- INVS (inversin)
- IRAK2 (interleukin 1 receptor associated kinase 2)
- IRAK4 (interleukin 1 receptor associated kinase 4)
- IRF3 (interferon regulatory factor 3)
- IRF7 (interferon regulatory factor 7)
- KIT (KIT proto-oncogene, receptor tyrosine kinase)
- KIZ (kizuna centrosomal protein)
- KY (kyphoscoliosis peptidase)
- LARS1 (leucyl-tRNA synthetase 1)
- LAT (linker for activation of T cells)
- LGI1 (leucine rich glioma inactivated 1)
- MAK (male germ cell associated kinase)
- MAL (mal, T cell differentiation protein (MAL blood group))
- MAPT (microtubule associated protein tau)
- MBP (myelin basic protein)
- MIP (major intrinsic protein of lens fiber)
- MPG (N-methylpurine DNA glycosylase)
- MSC (musculin)
- MTOR (mechanistic target of rapamycin kinase)
- MYC (MYC proto-oncogene, bHLH transcription factor)
- MYD88 (MYD88 innate immune signal transduction adaptor)
- NECTIN1 (nectin cell adhesion molecule 1)
- NGF (nerve growth factor)
- NMB (neuromedin B)
- NOS2 (nitric oxide synthase 2)
- PIP (prolactin induced protein)
- PML (PML nuclear body scaffold)
- PNKP (polynucleotide kinase 3'-phosphatase)
- POLE (DNA polymerase epsilon, catalytic subunit)
- POLI (DNA polymerase iota)
- POMC (proopiomelanocortin)
- POR (cytochrome p450 oxidoreductase)
- PRKN (parkin RBR E3 ubiquitin protein ligase)
- PSD (pleckstrin and Sec7 domain containing)
- PTGS2 (prostaglandin-endoperoxide synthase 2)
- RAN (RAN, member RAS oncogene family)
- REN (renin)
- RIDA (reactive intermediate imine deaminase A)
- RPE (ribulose-5-phosphate-3-epimerase)
- SARS1 (seryl-tRNA synthetase 1)
- SMS (spermine synthase)
- SOX2 (SRY-box transcription factor 2)
- SRI (sorcin)
- STAT1 (signal transducer and activator of transcription 1)
- STAT3 (signal transducer and activator of transcription 3)
- TANK (TRAF family member associated NFKB activator)
- TBK1 (TANK binding kinase 1)
- TG (thyroglobulin)
- TLE5 (TLE family member 5, transcriptional modulator)
- TLR2 (toll like receptor 2)
- TLR3 (toll like receptor 3)
- TLR4 (toll like receptor 4)
- TLR7 (toll like receptor 7)
- TLR8 (toll like receptor 8)
- TLR9 (toll like receptor 9)
- TNF (tumor necrosis factor)
- TNFRSF14 (TNF receptor superfamily member 14)
- TNFRSF1A (TNF receptor superfamily member 1A)
- TRAF3 (TNF receptor associated factor 3)
- TSPO (translocator protein)
- TYK2 (tyrosine kinase 2)
- TYR (tyrosinase)
- UBC (ubiquitin C)
- UNC93B1 (unc-93B1 regulator of TLR signaling)
